Organism: Xenopus laevis
Source: Gene Ontology annotations
Aspect: molecular function
Evidence codes: IEA electronic annotation

Genes annotated directly (1):
- lrat.L (lecithin retinol acyltransferase L homeolog): enables, IEA

GO term: phosphatidylcholine-retinol O-acyltransferase activity
Catalysis of the reaction: a 1,2-diacyl-sn-glycero-3-phosphocholine + all-trans-retinol--[retinol-binding protein] = a 2-acyl-sn-glycero-3-phosphocholine + an all-trans-retinyl ester + apo--[retinol-binding protein]. Recognizes the substrate both in free form and when bound to cellular-retinol-binding-protein, but has higher affinity for the bound form.
Identifier: GO:0047173
Parent terms: is a acyltransferase activity, transferring groups other than amino-acyl groups
